Compound: allantoin
Species: Homo sapiens
Database: DSigDB
Evidence: PubChem bioassay activity

Targets (3):
- AR (androgen receptor): Potency 11.3588 uM
- GNAI1 (G protein subunit alpha i1)
- RGS12 (regulator of G protein signaling 12)
